microRNA set: diencephalon development (GO:0021536)
Species: Homo sapiens
Database: miEAA, GO Annotations indirect mature

microRNAs (28):
hsa-miR-100-3p, hsa-miR-1304-3p, hsa-miR-144-3p, hsa-miR-1909-3p, hsa-miR-21-5p, hsa-miR-216a-5p, hsa-miR-218-5p, hsa-miR-3185, hsa-miR-4270, hsa-miR-4441, hsa-miR-4645-3p, hsa-miR-4695-3p, hsa-miR-4709-3p, hsa-miR-4714-3p, hsa-miR-4772-3p, hsa-miR-496, hsa-miR-548c-3p, hsa-miR-6132, hsa-miR-6511b-5p, hsa-miR-660-3p, hsa-miR-6722-3p, hsa-miR-6736-3p, hsa-miR-6754-5p, hsa-miR-6787-3p, hsa-miR-6811-5p,
hsa-miR-6836-5p, hsa-miR-6890-3p, hsa-miR-8077
